Gene list: hermaphrodite genitalia morphogenesis (GO:0048815)
Species: Caenorhabditis elegans
Database: WormEnrichr library GO Biological Process AutoRIF
Set type: genes linked to the term through PubMed papers that mention both

Genes (126):
- ark-1 (Ack-related non-receptor tyrosine kinase)
- bar-1 (Beta-catenin/armadillo-related protein 1)
- blmp-1 (B lymphocyte-induced maturation protein 1 homolog)
- cbp-1 (Protein cbp-1)
- cdc-48.1 (Transitional endoplasmic reticulum ATPase homolog 1)
- ced-10 (Ras-related protein ced-10)
- ced-3 (Cell death protein 3 subunit p17)
- ced-4 (Cell death protein 4)
- ced-9 (Apoptosis regulator ced-9)
- cog-1 (Homeobox domain-containing protein)
- cyn-4 (Peptidyl-prolyl cis-trans isomerase 4)
- daf-12 (Nuclear hormone receptor HR3;Nuclear hormone receptor family member daf-12)
- daf-2 (Insulin-like receptor subunit beta;Protein kinase domain-containing protein;receptor protein-tyrosine kinase)
- daf-7 (Dauer larva development regulatory growth factor daf-7)
- daf-9 (3-ketosteroid oxygenase;Cytochrome P450)
- dbl-1 (Protein dbl-1)
- dpy-26 (Condensin complex subunit dpy-26)
- dpy-27 (Chromosome condensation protein dpy-27)
- dpy-30 (Dosage compensation protein dpy-30)
- dpy-5 (Cuticle collagen dpy-5)
- dre-1 (F-box domain-containing protein;F-box protein dre-1)
- egl-1 (Programmed cell death activator egl-1)
- egl-13 (HMG box domain-containing protein;Transcription factor egl-13)
- egl-15 (Myoblast growth factor receptor egl-15;receptor protein-tyrosine kinase)
- egl-17 (uncharacterized protein)
- egl-18 (Putative transcription factor egl-18)
- egl-19 (Voltage-dependent L-type calcium channel subunit alpha)
- egl-20 (Protein Wnt)
- egl-26 (Egg-laying defective protein 26)
- egl-30 (Guanine nucleotide-binding protein subunit alpha)
- egl-38 (Paired box protein 5 homolog)
- egl-43 (Zinc finger protein egl-43)
- egl-5 (Homeobox protein egl-5)
- elt-7 (Transcription factor elt-7)
- eri-1 (3'-5' exonuclease eri-1)
- fbf-1 (Fem-3 mRNA-binding factor 1)
- fbf-2 (Fem-3 mRNA-binding factor 2)
- fem-1 (Sex-determining protein fem-1)
- fem-2 (Protein phosphatase fem-2)
- fem-3 (Sex-determination protein fem-3)
- fer-1 (C2 domain-containing protein;Sperm vesicle fusion protein fer-1)
- fog-1 (RRM domain-containing protein)
- fog-2 (F-box domain-containing protein)
- fog-3 (Anti-proliferative protein domain-containing protein)
- fos-1 (Transcription factor fos-1)
- gap-1 (C2 domain-containing protein;GTPase Activating Protein family;Ras GTPase-activating protein gap-1)
- gld-1 (Female germline-specific tumor suppressor gld-1)
- gld-3 (Defective in germ line development protein 3)
- glp-1 (glp-1/Notch intracellular domain)
- him-4 (EGF-like domain-containing protein;Ig-like domain-containing protein)
- ina-1 (Integrin alpha ina-1)
- ksr-1 (Kinase suppressor of Ras A)
- lag-2 (Protein lag-2)
- let-23 (Receptor tyrosine-protein kinase let-23;receptor protein-tyrosine kinase)
- let-502 (Rho-associated protein kinase let-502)
- let-60 (Ras protein let-60)
- let-607 (CREB-H transcription factor homolog let-607)
- lig-4 (DNA ligase IV)
- lin-11 (Protein lin-11)
- lin-12 (lin-12/Notch intracellular domain)
- lin-17 (Frizzled-4)
- lin-18 (Inactive tyrosine-protein kinase RYK)
- lin-25 (Protein lin-25)
- lin-26 (Transcription factor lin-26)
- lin-29 (C2H2-type domain-containing protein;Zinc finger transcription factor lin-29)
- lin-3 (EGF-like domain-containing protein;Protein lin-3)
- lin-31 (Protein lin-31)
- lin-35 (Retinoblastoma-like protein homolog lin-35)
- lin-39 (Homeobox protein lin-39)
- lin-45 (Raf homolog serine/threonine-protein kinase)
- lip-1 (Dual specificity protein phosphatase lip-1)
- mab-23 (DM domain-containing protein mab-23)
- mab-3 (Protein male abnormal 3)
- mab-5 (Homeobox protein mab-5)
- mab-9 (T-box protein 12)
- mek-2 (Dual specificity mitogen-activated protein kinase kinase mek-2)
- mel-46 (ATP-dependent RNA helicase;Helicase C-terminal domain-containing protein)
- mep-1 (MOG interacting and ectopic P-granules protein 1)
- mig-14 (Protein wntless homolog)
- mig-15 (Serine/threonine-protein kinase mig-15)
- mig-38 (Abnormal cell migration protein 38)
- mog-1 (putative pre-mRNA-splicing factor ATP-dependent RNA helicase mog-1)
- mog-4 (putative pre-mRNA-splicing factor ATP-dependent RNA helicase mog-4)
- mog-5 (putative pre-mRNA-splicing factor ATP-dependent RNA helicase mog-5)
- mpk-1 (Mitogen-activated protein kinase mpk-1)
- mup-2 (Troponin T)
- nck-1 (NCK (Non-Catalytic region of tyrosine Kinase) adaptor protein family)
- nhr-6 (Nuclear hormone receptor family member nhr-6)
- nmy-2 (Myosin-11)
- pat-10 (EF-hand domain-containing protein)
- pat-2 (Integrin alpha pat-2)
- pax-2 (Paired box protein 2 homolog)
- pha-4 (Defective pharyngeal development protein 4)
- puf-8 (PUM-HD domain-containing protein)
- rme-2 (EGF-like domain-containing protein)
- rrf-3 (RNA-directed RNA polymerase)
- sdc-2 (Sex determination and dosage compensation protein sdc-2)
- sdc-3 (Zinc finger protein sdc-3)
- sea-1 (T-box transcription factor 18)
- sem-4 (Spalt-like protein sem-4)
- sem-5 (Sex muscle abnormal protein 5)
- sfa-1 (Branchpoint-bridging protein)
- snf-10 (Transporter)
- spe-12 (uncharacterized protein)
- spe-27 (Spermatocyte protein spe-27)
- spe-29 (uncharacterized protein)
- spe-44 (Transcription regulator spe-44)
- spe-8 (Spermatocyte protein spe-8)
- sur-2 (Mediator of RNA polymerase II transcription subunit 23)
- swm-1 (Serine protease inhibitor swm-1)
- tln-1 (FERM domain-containing protein;I/LWEQ domain-containing protein;Talin central domain-containing protein)
- tra-1 (Sex-determining transformer protein 1)
- tra-2 (Sex-determining transformer protein 2)
- unc-129 (BMP-like protein unc-129)
- unc-5 (Netrin receptor unc-5)
- unc-52 (Basement membrane proteoglycan;Basement membrane-specific heparan sulfate proteoglycan core protein;Ig-like domain-containing protein)
- unc-54 (Myosin-4)
- unc-6 (Netrin unc-6)
- unc-73 (CRAL-TRIO domain-containing protein;DH domain-containing protein;Rho guanine nucleotide exchange factor 26;Triple functional domain protein)
- vab-3 (Paired box protein 6 homolog)
- vbh-1 (RNA helicase)
- wdr-5.1 (WD repeat-containing protein wdr-5.1)
- wdr-5.2 (WD repeat-containing protein wdr-5.2)
- wrm-1 (Armadillo repeat-containing protein wrm-1)
- xol-1 (XO lethal protein 1)
- zmp-1 (Matrix metalloproteinase-A)
